# Prostate progenitor cell, Prostate

Organism: Mus musculus
Source: CellMarker 2.0
Tissue: Prostate
Condition: normal

Marker genes (1):
- Alcam (activated leukocyte cell adhesion molecule): reported as CD166; experiment (PMID 22880034)

Papers: Identification of CD166 as a surface marker for enriching prostate stem/progenitor and cancer initiating cells. PloS one 2012 (PMID 22880034)
